Organism: Homo sapiens
Source: Gene Ontology annotations
Aspect: cellular component
Evidence codes: IEA electronic annotation

Genes annotated directly (2):
- CDK2 (cyclin dependent kinase 2): located in, IEA
- SIN3B (SIN3 transcription regulator family member B): located in, IEA

GO term: Y chromosome
The sex chromosome present in males of species in which the male is the heterogametic sex; generally, the sex chromosome that pairs with the X chromosome in the heterogametic sex. The Y chromosome is absent from the cells of females and present in one copy in the somatic cells of males.
Identifier: GO:0000806
Parent terms: is a sex chromosome
